Set: MP_INCREASED_CELL_MIGRATION
Species: Mus musculus
Database: MSigDB 2026.2.Mm, Mammalian Phenotype Ontology
Description: increased or faster movement of cells from one site to another, often occurring during developmental or chemotactic processes
Exact source: MP:0011804

Members (14):
- Adam9 (ADAM metallopeptidase domain 9)
- Adm2 (adrenomedullin 2)
- Arhgef7 (Rho guanine nucleotide exchange factor)
- Coro7 (coronin 7)
- Dact2 (dishevelled-binding antagonist of beta-catenin 2)
- Dlc1 (deleted in liver cancer 1)
- Eppk1 (epiplakin 1)
- Inava (innate immunity activator)
- Pdgfra (platelet derived growth factor receptor, alpha polypeptide)
- S1pr2 (sphingosine-1-phosphate receptor 2)
- Tnf (tumor necrosis factor)
- Usp6nl (USP6 N-terminal like)
- Zfp451 (zinc finger protein 451)
- Zyx (zyxin)
